Organism: Mus musculus
Source: miEAA, miRWalk GO mature

microRNAs (2):
- mmu-miR-297a-5p
- mmu-miR-362-5p

microRNA set: GO0005832 chaperonin containing t complex
